Organism: Homo sapiens
Source: Harmonizome dataset DGIdb Drug Targets 2026
Set type: drug
Association: protein-drug associations by data aggregation and curation
Measurement: association by data aggregation

Genes (17):
- RXRG (retinoid X receptor gamma)
- RXRB (retinoid X receptor beta)
- CGA (glycoprotein hormones, alpha polypeptide)
- CD34 (CD34 molecule)
- RARB (retinoic acid receptor beta)
- RARG (retinoic acid receptor gamma)
- CETP (cholesteryl ester transfer protein)
- SFTPA1 (surfactant protein A1)
- RARA (retinoic acid receptor alpha)
- RXRA (retinoid X receptor alpha)
- P2RY2 (purinergic receptor P2Y2)
- VKORC1 (vitamin K epoxide reductase complex subunit 1)
- SERPINE1 (serpin family E member 1)
- CCR2 (C-C motif chemokine receptor 2)
- ERBB2 (erb-b2 receptor tyrosine kinase 2)
- VDR (vitamin D receptor)
- EHMT2 (euchromatic histone lysine methyltransferase 2)

Gene list: ALITRETINOIN
Link: https://dgidb.org/results?searchType=drug&searchTerms=ALITRETINOIN
